PD233415
Homo sapiens, Probes & Drugs

Targets (16):
- ALDH1A1 (aldehyde dehydrogenase 1 family member A1): biochemical pActivity 4.45
- CYP1A2 (cytochrome P450 family 1 subfamily A member 2): biochemical pActivity 4.8
- CYP2C19 (cytochrome P450 family 2 subfamily C member 19): biochemical pActivity 6.05
- NCOR2 (nuclear receptor corepressor 2): biochemical pActivity 5.13
- PPARG (peroxisome proliferator activated receptor gamma): biochemical pActivity 5.13
- CYP3A4 (cytochrome P450 family 3 subfamily A member 4): biochemical pActivity 6.0
- CYP2C9 (cytochrome P450 family 2 subfamily C member 9): biochemical pActivity 5.95
- KDM4E (lysine demethylase 4E): biochemical pActivity 4.5
- GAA (alpha glucosidase): biochemical pActivity 4.3
- NPSR1 (neuropeptide S receptor 1): biochemical pActivity 4.9
- SMN1 (survival of motor neuron 1, telomeric): biochemical pActivity 5.5
- NR2E3 (nuclear receptor subfamily 2 group E member 3): biochemical pActivity 5.23
- HPGD (15-hydroxyprostaglandin dehydrogenase): biochemical pActivity 4.55
- IMPA1 (inositol monophosphatase 1): biochemical pActivity 4.53
- NPC1 (NPC intracellular cholesterol transporter 1): biochemical pActivity 5.55
- AMPC: biochemical pActivity 5.05
